Organism: Homo sapiens
Source: Harmonizome dataset GeneSigDB Published Gene Signatures
Set type: PubMedID
Association: gene-PubMedID associations by PubMedID of publication reporting gene signature
Measurement: association by data aggregation

Genes (24):
ID4, FKBP9, SPARC, PAK5, FGF9, FAM167A, PLIN2, CIDEA, DEPTOR, REST, XPO7, KCNK2, CYP7B1, ADCY8, MICALL2, PTGS1, SEC24C, RSPO2, NEFL, AP1S2, DBN1, SYTL4, PCDH20, CADM1

Set: 20211691-Table1
Study: PMID:20211691
Link: http://genesigdb.org/genesigdb/signaturedetail.jsp?signatureId=20211691-Table1
